Equus caballus: curated Gene Ontology annotations (part 5 of 6)
Source: UniProt-GOA
Evidence codes: EXP inferred from experiment; IDA direct assay; IMP mutant phenotype; IPI physical interaction; ISS sequence or structural similarity; NAS non-traceable author statement; TAS traceable author statement

negative regulation of monocyte chemotactic protein-1 production (biological process, GO:0071638)
- APOD: involved in, ISS

negative regulation of monocyte differentiation (biological process, GO:0045656)
- MYC: involved in, ISS

negative regulation of muscle cell differentiation (biological process, GO:0051148)
- IGF2: involved in, ISS

negative regulation of myoblast differentiation (biological process, GO:0045662)
- TGFB1: involved in, ISS
- E0A923: involved in, ISS

negative regulation of myoblast proliferation (biological process, GO:2000818)
- MSTN: involved in, ISS

negative regulation of neuron apoptotic process (biological process, GO:0043524)
- F2R: involved in, ISS
- PPARGC1A: involved in, ISS
- TYRO3: involved in, ISS
- MT3: involved in, ISS

negative regulation of neuron differentiation (biological process, GO:0045665)
- MED1: involved in, ISS

negative regulation of neuron projection development (biological process, GO:0010977)
- DPYSL3: involved in, ISS

negative regulation of nitric oxide biosynthetic process (biological process, GO:0045019)
- PTGIS: involved in, ISS

negative regulation of nuclear receptor-mediated glucocorticoid signaling pathway (biological process, GO:2000323)
- BMAL1: involved in, ISS

negative regulation of osteoblast differentiation (biological process, GO:0045668)
- SKI: involved in, ISS

negative regulation of osteoclast development (biological process, GO:2001205)
- LTF: involved in, ISS

negative regulation of osteoclast differentiation (biological process, GO:0045671)
- B1AB88: involved in, ISS

negative regulation of oxidoreductase activity (biological process, GO:0051354)
- MT3: involved in, ISS

negative regulation of phosphatidylinositol 3-kinase/protein kinase B signal transduction (biological process, GO:0051898)
- MAGI2: involved in, ISS
- HYAL3: involved in, ISS
- INPP5K: involved in, ISS

negative regulation of platelet-derived growth factor receptor signaling pathway (biological process, GO:0010642)
- APOD: involved in, ISS

negative regulation of prostatic bud formation (biological process, GO:0060686)
- SULF1: involved in, ISS

negative regulation of proteasomal ubiquitin-dependent protein catabolic process (biological process, GO:0032435)
- HSP90AB1: involved in, ISS

negative regulation of protein import into nucleus (biological process, GO:0042308)
- APOD: involved in, ISS

negative regulation of protein sumoylation (biological process, GO:0033234)
- CAPN3: involved in, ISS

negative regulation of protein targeting to membrane (biological process, GO:0090315)
- INPP5K: involved in, ISS

negative regulation of protein-containing complex assembly (biological process, GO:0031333)
- CLU: involved in, ISS (has output BAK complex)
- HSPA5: involved in, ISS

negative regulation of release of cytochrome c from mitochondria (biological process, GO:0090201)
- IFI6: involved in, ISS
- IGF1: involved in, ISS

negative regulation of renin secretion into blood stream (biological process, GO:1900134)
- F2R: involved in, ISS

negative regulation of satellite cell differentiation (biological process, GO:1902725)
- MSTN: involved in, ISS

negative regulation of serotonin secretion (biological process, GO:0014063)
- HTR1B: involved in, ISS

negative regulation of single stranded viral RNA replication via double stranded DNA intermediate (biological process, GO:0045869)
- INPP5K: involved in, ISS

negative regulation of single-species biofilm formation in or on host organism (biological process, GO:1900229)
- LTF: involved in, ISS

negative regulation of skeletal muscle satellite cell proliferation (biological process, GO:1902723)
- MSTN: involved in, ISS

negative regulation of skeletal muscle tissue development (biological process, GO:0048642)
- TGFB1: involved in, ISS
- E0A923: involved in, ISS

negative regulation of smooth muscle cell apoptotic process (biological process, GO:0034392)
- IGF1: involved in, ISS
- ESR1: involved in, ISS

negative regulation of smooth muscle cell proliferation (biological process, GO:0048662)
- APOD: involved in, ISS

negative regulation of smooth muscle cell-matrix adhesion (biological process, GO:2000098)
- APOD: involved in, ISS

negative regulation of stress fiber assembly (biological process, GO:0051497)
- INPP5K: involved in, ISS

negative regulation of toll-like receptor signaling pathway (biological process, GO:0034122)
- TYRO3: involved in, ISS

negative regulation of transcription by RNA polymerase II (biological process, GO:0000122)
- SKI: involved in, ISS
- BMP2: acts upstream of, ISS
- NFKB1: involved in, ISS
- TFAP2B: involved in, ISS
- IGF2: involved in, ISS
- FNIP2: involved in, ISS
- MDM2: involved in, ISS
- PDE2A: involved in, ISS
- MED1: involved in, ISS
- FNIP1: involved in, ISS

negative regulation of transforming growth factor beta receptor signaling pathway (biological process, GO:0030512)
- SKI: involved in, ISS

negative regulation of translation (biological process, GO:0017148)
- QKI: involved in, ISS

negative regulation of tumor necrosis factor (ligand) superfamily member 11 production (biological process, GO:2000308)
- LTF: involved in, ISS

negative regulation of vascular permeability (biological process, GO:0043116)
- RAMP2: involved in, ISS
- PDE2A: involved in, ISS

negative regulation of viral genome replication (biological process, GO:0045071)
- Oas1: involved in, ISS

nephron tubule epithelial cell differentiation (biological process, GO:0072160)
- MTSS1: involved in, ISS

neuron cellular homeostasis (biological process, GO:0070050)
- TYRO3: involved in, ISS
- IFNB1: involved in, ISS

neuron projection development (biological process, GO:0031175)
- PTPRM: involved in, ISS

neuropeptide catabolic process (biological process, GO:0010813)
- F7BJD8: involved in, ISS

neutrophil activation (biological process, GO:0042119)
- ANXA1: involved in, ISS

neutrophil activation involved in immune response (biological process, GO:0002283)
- DNASE1: involved in, ISS PMID:29191910

neutrophil chemotaxis (biological process, GO:0030593)
- B1AB88: involved in, ISS
- CXADR: involved in, ISS
- CXCL8: involved in, ISS

norepinephrine biosynthetic process (biological process, GO:0042421)
- DBH: involved in, ISS

nuclear receptor-mediated steroid hormone signaling pathway (biological process, GO:0030518)
- MED1: involved in, ISS
- ESR1: involved in, ISS

nucleosome assembly (biological process, GO:0006334)
- HMGB2: involved in, ISS
- K9K2L5: involved in, ISS

obsolete vesicle docking (biological process, GO:0048278)
- CAV2: involved in, ISS PMID:12743374

odontoblast differentiation (biological process, GO:0071895)
- TGFB1: involved in, ISS

odontogenesis (biological process, GO:0042476)
- INHBA: involved in, ISS

osteoblast differentiation (biological process, GO:0001649)
- B1AB88: involved in, ISS
- BMP2: involved in, ISS
- Q8MKB4: involved in, ISS

osteoclast differentiation (biological process, GO:0030316)
- SLC4A2: involved in, ISS

ovarian follicle development (biological process, GO:0001541)
- INHBA: involved in, ISS

ovulation (biological process, GO:0030728)
- A2T0Y1: involved in, ISS

ovulation cycle (biological process, GO:0042698)
- TYRO3: involved in, ISS

oxidative stress-induced premature senescence (biological process, GO:0090403)
- PLA2R1: involved in, ISS
- BMAL1: involved in, ISS

paracrine signaling (biological process, GO:0038001)
- CD34: involved in, ISS

parturition (biological process, GO:0007567)
- A2T0Y1: involved in, ISS

peptide metabolic process (biological process, GO:0006518)
- MME: involved in, ISS

peripheral nervous system axon regeneration (biological process, GO:0014012)
- APOD: involved in, ISS

phagocytosis (biological process, GO:0006909)
- ANXA1: involved in, ISS
- LEP: involved in, ISS

phagocytosis, engulfment (biological process, GO:0006911)
- AIF1: involved in, ISS

phosphate-containing compound metabolic process (biological process, GO:0006796)
- TGFB1: involved in, ISS
- E0A923: involved in, ISS

phosphatidylcholine catabolic process (biological process, GO:0034638)
- PLA2G4A: involved in, ISS

phosphatidylglycerol catabolic process (biological process, GO:0034478)
- PLA2G4A: involved in, ISS

phosphatidylglycerol metabolic process (biological process, GO:0046471)
- PLA2G1B: involved in, ISS

phosphatidylinositol biosynthetic process (biological process, GO:0006661)
- PLCG2: involved in, ISS
- CDS1: involved in, ISS

phosphatidylinositol dephosphorylation (biological process, GO:0046856)
- INPP5K: involved in, ISS

phospholipase C-activating G protein-coupled receptor signaling pathway (biological process, GO:0007200)
- F2R: involved in, ISS
- VEGFA: involved in, ISS
- ESR1: involved in, ISS

phosphorylation (biological process, GO:0016310)
- PGK1: involved in, NAS PMID:450128

photoreceptor cell outer segment organization (biological process, GO:0035845)
- AHI1: involved in, ISS

phototransduction, visible light (biological process, GO:0007603)
- CHRM1: involved in, ISS (occurs in pinealocyte)

piRNA processing (biological process, GO:0034587)
- FKBP6: involved in, ISS

pigment metabolic process involved in pigmentation (biological process, GO:0043474)
- MFSD12: involved in, IMP PMID:31635058

pilomotor reflex (biological process, GO:0097195)
- HPN: involved in, ISS

platelet activation (biological process, GO:0030168)
- F2R: involved in, ISS
- TYRO3: involved in, ISS

platelet aggregation (biological process, GO:0070527)
- TYRO3: involved in, ISS

podocyte development (biological process, GO:0072015)
- MAGI2: involved in, ISS

podocyte differentiation (biological process, GO:0072112)
- PTPRO: involved in, ISS

positive chemotaxis (biological process, GO:0050918)
- MET (Hepatocyte growth factor receptor): involved in, ISS

positive regulation of B cell activation (biological process, GO:0050871)
- TLR9: involved in, ISS

positive regulation of B cell apoptotic process (biological process, GO:0002904)
- IL10: involved in, ISS
- FNIP1: involved in, ISS

positive regulation of B cell proliferation (biological process, GO:0030890)
- TFRC: involved in, ISS
- TLR9: involved in, ISS

positive regulation of BMP signaling pathway (biological process, GO:0030513)
- SULF1: involved in, ISS

positive regulation of D-glucose import across plasma membrane (biological process, GO:0046326)
- PTH: involved in, ISS
- IGF1: involved in, ISS

positive regulation of DNA binding (biological process, GO:0043388)
- SKI: involved in, ISS
- TXN (Thioredoxin): involved in, ISS

positive regulation of DNA damage response, signal transduction by p53 class mediator (biological process, GO:0043517)
- PLA2R1: involved in, ISS

positive regulation of DNA-templated transcription (biological process, GO:0045893)
- F2R: involved in, ISS
- F6R6C2: involved in, ISS
- CAPN3: involved in, ISS
- PPARGC1A: involved in, ISS
- INHBA: involved in, ISS
- NFKB1: involved in, ISS
- TGFB3: involved in, ISS
- NKX3-1: involved in, ISS
- INPP5K: involved in, ISS
- STAT1: involved in, ISS
- MT3: involved in, ISS
- CTNNB1: involved in, ISS
- ESR1: involved in, ISS
- BMAL1: involved in, ISS
- Scx: involved in, ISS

positive regulation of ERK1 and ERK2 cascade (biological process, GO:0070374)
- F2R: involved in, ISS
- TGFB1: involved in, ISS
- B1AB88: involved in, ISS
- F6ZL17: involved in, ISS
- FSHR: involved in, ISS
- MT3: involved in, ISS

positive regulation of G1/S transition of mitotic cell cycle (biological process, GO:1900087)
- AIF1: involved in, ISS

positive regulation of GTPase activity (biological process, GO:0043547)
- RGS1: involved in, ISS

positive regulation of MAPK cascade (biological process, GO:0043410)
- F2R: involved in, ISS
- GSDME: involved in, ISS
- TLR9: involved in, ISS
- VEGFA: involved in, ISS
- IGF1: involved in, ISS
- LEP: involved in, ISS

positive regulation of NLRP3 inflammasome complex assembly (biological process, GO:1900227)
- TLR4: involved in, ISS
- TLR9: involved in, ISS

positive regulation of Rho protein signal transduction (biological process, GO:0035025)
- F2R: involved in, ISS

positive regulation of SMAD protein signal transduction (biological process, GO:0060391)
- TGFB1: involved in, ISS
- BMP2: involved in, ISS
- E0A923: involved in, ISS
- TGFB2: involved in, ISS

positive regulation of T cell migration (biological process, GO:2000406)
- AIF1: involved in, ISS

positive regulation of T cell proliferation (biological process, GO:0042102)
- TFRC: involved in, ISS
- ANXA1: involved in, ISS
- LEP: involved in, ISS
- AIF1: involved in, ISS

positive regulation of T-helper 1 cell cytokine production (biological process, GO:2000556)
- IL1B: involved in, ISS
- IL18: involved in, ISS

positive regulation of T-helper 1 cell differentiation (biological process, GO:0045627)
- ANXA1: involved in, ISS

positive regulation of TOR signaling (biological process, GO:0032008)
- F3: involved in, ISS
- LEP: involved in, ISS

positive regulation of TORC1 signaling (biological process, GO:1904263)
- FNIP2: involved in, ISS

positive regulation of Wnt signaling pathway (biological process, GO:0030177)
- SULF1: involved in, ISS

positive regulation of adenosine receptor signaling pathway (biological process, GO:0060168)
- ACP3: involved in, ISS

positive regulation of androgen secretion (biological process, GO:2000836)
- NKX3-1: involved in, ISS

positive regulation of angiogenesis (biological process, GO:0045766)
- RAMP2: involved in, ISS
- VEGFA: involved in, ISS
- F3: involved in, ISS
- CD34: involved in, ISS
- HYAL3: involved in, ISS
- PTGIS: involved in, ISS

positive regulation of apoptotic process (biological process, GO:0043065)
- F2R: involved in, ISS
- TNF: involved in, ISS
- F6R6C2: involved in, ISS
- BMP2: involved in, ISS
- CLU: involved in, ISS
- STAT1: acts upstream of or within positive effect, ISS
- CTNNB1: involved in, ISS

positive regulation of arachidonate secretion (biological process, GO:0090238)
- PLA2R1: involved in, ISS

positive regulation of autophagy (biological process, GO:0010508)
- IFNB1: involved in, ISS
- IFNG: involved in, ISS

positive regulation of blood coagulation (biological process, GO:0030194)
- F2R: involved in, ISS

positive regulation of blood vessel endothelial cell migration (biological process, GO:0043536)
- TGFB1: involved in, ISS
- E0A923: involved in, ISS
- VEGFA: involved in, ISS

positive regulation of bone mineralization (biological process, GO:0030501)
- BMP2: involved in, ISS

positive regulation of bone mineralization involved in bone maturation (biological process, GO:1900159)
- BMP2: involved in, ISS
- LTF: involved in, ISS

positive regulation of branching involved in ureteric bud morphogenesis (biological process, GO:0090190)
- Q8MKB4: involved in, ISS

positive regulation of calcium ion transport (biological process, GO:0051928)
- F2R: involved in, ISS
- B1AB88: involved in, ISS

positive regulation of calcium-mediated signaling (biological process, GO:0050850)
- B1AB88: involved in, ISS

positive regulation of canonical NF-kappaB signal transduction (biological process, GO:0043123)
- F2R: involved in, ISS
- LITAF: involved in, ISS

positive regulation of canonical Wnt signaling pathway (biological process, GO:0090263)
- BMAL1: involved in, ISS

positive regulation of cardioblast differentiation (biological process, GO:0051891)
- TGFB2: involved in, ISS

positive regulation of cartilage development (biological process, GO:0061036)
- BMPR1B: involved in, ISS
- BMP2: involved in, ISS
- BMPR2: involved in, ISS
- Scx: involved in, ISS

positive regulation of cell adhesion (biological process, GO:0045785)
- TFE3: involved in, ISS
- VEGFA: involved in, ISS
- HYAL3: involved in, ISS

positive regulation of cell adhesion mediated by integrin (biological process, GO:0033630)
- TGFB2: involved in, ISS

positive regulation of cell division (biological process, GO:0051781)
- NKX3-1: involved in, ISS

positive regulation of cell growth (biological process, GO:0030307)
- HPN: involved in, ISS
- HYAL3: involved in, ISS

positive regulation of cell migration (biological process, GO:0030335)
- F2R: involved in, ISS
- TGFB1: involved in, ISS
- B1AB88: involved in, ISS
- E0A923: involved in, ISS
- F7BJD8: involved in, ISS
- HSPA5: involved in, ISS

positive regulation of cell migration involved in sprouting angiogenesis (biological process, GO:0090050)
- VEGFA: involved in, ISS

positive regulation of cell population proliferation (biological process, GO:0008284)
- F2R: involved in, ISS
- TGFB1: involved in, ISS
- TIMP1: involved in, ISS
- TFAP2B: involved in, ISS
- E0A923: involved in, ISS
- VEGFA: involved in, ISS
- IGF2: involved in, ISS
- TGFB3: involved in, ISS
- NKX3-1: involved in, ISS
- TGFB2: involved in, ISS
- IGF1: involved in, ISS
- STAT1: involved in, ISS
- AQP11: involved in, ISS
- Scx: involved in, ISS

positive regulation of cell proliferation by VEGF-activated platelet derived growth factor receptor signaling pathway (biological process, GO:0038091)
- VEGFA: involved in, ISS

positive regulation of cell-cell adhesion (biological process, GO:0022409)
- RNASE10: involved in, ISS

positive regulation of cell-substrate adhesion (biological process, GO:0010811)
- PPM1F: involved in, ISS

positive regulation of chemotaxis (biological process, GO:0050921)
- TGFB1: involved in, ISS
- PPM1F: involved in, ISS
- E0A923: involved in, ISS

positive regulation of chondrocyte proliferation (biological process, GO:1902732)
- LTF: involved in, ISS

positive regulation of circadian rhythm (biological process, GO:0042753)
- BMAL1: involved in, ISS

positive regulation of collagen biosynthetic process (biological process, GO:0032967)
- F2R: involved in, ISS
- TGFB1: involved in, ISS
- E0A923: involved in, ISS
- TGFB3: involved in, ISS
- Scx: involved in, ISS

positive regulation of cytokine production (biological process, GO:0001819)
- PLA2R1: involved in, ISS
- IL10: involved in, ISS
- CASP1: involved in, ISS

positive regulation of cytokinesis (biological process, GO:0032467)
- PKP4: involved in, ISS

positive regulation of cytosolic calcium ion concentration (biological process, GO:0007204)
- F2R: involved in, ISS
- ESR1: involved in, ISS

positive regulation of defense response to virus by host (biological process, GO:0002230)
- HSP90AA1: involved in, ISS

positive regulation of dense core granule biogenesis (biological process, GO:2000707)
- CHGA: involved in, ISS

positive regulation of dopamine receptor signaling pathway (biological process, GO:0060161)
- CAV2: involved in, ISS PMID:15569306

positive regulation of endothelial cell apoptotic process (biological process, GO:2000353)
- F3: involved in, ISS

positive regulation of endothelial cell chemotaxis (biological process, GO:2001028)
- MET: involved in, ISS

positive regulation of endothelial cell migration (biological process, GO:0010595)
- VEGFA: involved in, ISS

positive regulation of endothelial cell proliferation (biological process, GO:0001938)
- VEGFA: involved in, ISS
- F3: involved in, ISS

positive regulation of epidermal growth factor receptor signaling pathway (biological process, GO:0045742)
- TGFB1: acts upstream of, ISS
- E0A923: acts upstream of, ISS

positive regulation of epithelial cell migration (biological process, GO:0010634)
- PPM1F: involved in, ISS
- F7BJD8: involved in, ISS
- TGFB2: involved in, ISS

positive regulation of epithelial cell proliferation (biological process, GO:0050679)
- MYC: involved in, ISS

positive regulation of epithelial to mesenchymal transition (biological process, GO:0010718)
- TGFB1: involved in, ISS
- E0A923: involved in, ISS
- TGFB3: involved in, ISS
- TGFB2: involved in, ISS
- AGT (Angiotensinogen): involved in, ISS

positive regulation of erythrocyte differentiation (biological process, GO:0045648)
- INHBA: involved in, ISS

positive regulation of establishment of endothelial barrier (biological process, GO:1903142)
- PROC: involved in, ISS

positive regulation of execution phase of apoptosis (biological process, GO:1900119)
- PTGIS: involved in, ISS

positive regulation of extrinsic apoptotic signaling pathway in absence of ligand (biological process, GO:2001241)
- INHBA: involved in, ISS

positive regulation of fibroblast migration (biological process, GO:0010763)
- TGFB1: involved in, ISS
- E0A923: involved in, ISS

positive regulation of fibroblast proliferation (biological process, GO:0048146)
- MYC: involved in, ISS

positive regulation of filopodium assembly (biological process, GO:0051491)
- DPYSL3: involved in, ISS

positive regulation of flagellated sperm motility (biological process, GO:1902093)
- RNASE10: involved in, ISS

positive regulation of focal adhesion assembly (biological process, GO:0051894)
- PPM1F: involved in, ISS
- VEGFA: involved in, ISS

positive regulation of gastrulation (biological process, GO:2000543)
- Scx: involved in, ISS

positive regulation of gene expression (biological process, GO:0010628)
- TGFB1: involved in, ISS
- B1AB88: involved in, ISS
- PPM1F: involved in, ISS
- NR5A1: involved in, ISS
- ACTA1: involved in, ISS (has input UniProtKB:E1C3A6)
- HPN: involved in, ISS
- F7BJD8: involved in, ISS
- ACTG2: involved in, ISS (has input UniProtKB:E1C3A6)
- ACTA2: involved in, ISS (has input UniProtKB:E1C3A6)
- NKX3-1: involved in, ISS
- HMGB2: involved in, ISS
- SRY: involved in, ISS
- MED1: involved in, ISS
- ACTC1: involved in, ISS (has input UniProtKB:E1C3A6)
- MT3: involved in, ISS
- Scx: involved in, ISS (has input UniProtKB:P28481)

positive regulation of glomerulus development (biological process, GO:0090193)
- Q8MKB4: involved in, ISS

positive regulation of glycogen biosynthetic process (biological process, GO:0045725)
- PTH: involved in, ISS
- IGF1: involved in, ISS

positive regulation of granulocyte colony-stimulating factor production (biological process, GO:0071657)
- CD34: involved in, ISS

positive regulation of growth (biological process, GO:0045927)
- PPM1F: involved in, ISS

positive regulation of growth hormone receptor signaling pathway (biological process, GO:0060399)
- MBD5: involved in, ISS

positive regulation of heart contraction (biological process, GO:0045823)
- TGFB2: involved in, ISS

positive regulation of heparan sulfate proteoglycan biosynthetic process (biological process, GO:0010909)
- CTNNB1: involved in, ISS

positive regulation of hepatocyte proliferation (biological process, GO:2000347)
- HPN: involved in, ISS

positive regulation of hyaluranon cable assembly (biological process, GO:1900106)
- HYAL3: involved in, ISS

positive regulation of immune response to tumor cell (biological process, GO:0002839)
- GSDME: involved in, ISS

positive regulation of immunoglobulin production (biological process, GO:0002639)
- TLR9: involved in, ISS

positive regulation of inflammatory response (biological process, GO:0050729)
- B1AB88: involved in, ISS
- HYAL3: involved in, ISS
- PDE2A: involved in, ISS
- IL18: involved in, ISS

positive regulation of integrin biosynthetic process (biological process, GO:0045726)
- TGFB2: acts upstream of, ISS

positive regulation of interferon-alpha production (biological process, GO:0032727)
- TLR9: involved in, ISS

positive regulation of interferon-beta production (biological process, GO:0032728)
- HSP90AA1: involved in, ISS
- TLR9: involved in, ISS

positive regulation of interleukin-1 beta production (biological process, GO:0032731)
- B1AB88: involved in, ISS
- TLR4: involved in, ISS
- CASP1: involved in, ISS

positive regulation of interleukin-12 production (biological process, GO:0032735)
- LEP: involved in, ISS

positive regulation of interleukin-17 production (biological process, GO:0032740)
- TGFB1: involved in, ISS
- E0A923: involved in, ISS

positive regulation of interleukin-2 production (biological process, GO:0032743)
- ANXA1: involved in, ISS

positive regulation of interleukin-6 production (biological process, GO:0032755)
- F2R: involved in, ISS
- HYAL3: involved in, ISS
- LEP: involved in, ISS

positive regulation of interleukin-8 production (biological process, GO:0032757)
- F2R: involved in, ISS
- HYAL3: involved in, ISS
- LEP: involved in, ISS

positive regulation of intracellular estrogen receptor signaling pathway (biological process, GO:0033148)
- PAK1: involved in, ISS

positive regulation of intracellular transport (biological process, GO:0032388)
- F6QQS4: involved in, ISS

positive regulation of intrinsic apoptotic signaling pathway (biological process, GO:2001244)
- GSDME: involved in, ISS
- TP53: involved in, ISS
- NKX3-1: involved in, ISS
- CLU: involved in, ISS

positive regulation of isotype switching (biological process, GO:0045830)
- TFRC: involved in, ISS

positive regulation of isotype switching to IgA isotypes (biological process, GO:0048298)
- TGFB1: involved in, ISS
- E0A923: involved in, ISS

positive regulation of keratinocyte differentiation (biological process, GO:0045618)
- MED1: involved in, ISS

positive regulation of lamellipodium assembly (biological process, GO:0010592)
- MSTN: involved in, ISS

positive regulation of leukocyte tethering or rolling (biological process, GO:1903238)
- SELE: involved in, ISS

positive regulation of lipid catabolic process (biological process, GO:0050996)
- F6ZL17: involved in, ISS

positive regulation of macroautophagy (biological process, GO:0016239)
- IL4 (Interleukin-4): involved in, ISS

positive regulation of macrophage chemotaxis (biological process, GO:0010759)
- MSTN: involved in, ISS

positive regulation of microglia differentiation (biological process, GO:0014008)
- TGFB1: involved in, ISS

positive regulation of mitochondrial depolarization (biological process, GO:0051901)
- F6R6C2: involved in, ISS

positive regulation of mitotic cell cycle (biological process, GO:0045931)
- NKX3-1: involved in, ISS

positive regulation of monocyte chemotaxis (biological process, GO:0090026)
- AIF1: involved in, ISS

positive regulation of natural killer cell chemotaxis (biological process, GO:2000503)
- B1AB88: involved in, ISS

positive regulation of neuron apoptotic process (biological process, GO:0043525)
- B1AB88: involved in, ISS
- TFAP2B: involved in, ISS
- TGFB2: involved in, ISS

positive regulation of neuron projection development (biological process, GO:0010976)
- DPYSL3: involved in, ISS

positive regulation of neurotransmitter secretion (biological process, GO:0001956)
- BGLAP: involved in, ISS

positive regulation of nitric oxide biosynthetic process (biological process, GO:0045429)
- HSP90AA1: involved in, ISS
- HSP90AB1: involved in, ISS
- ESR1: involved in, ISS

positive regulation of nitric-oxide synthase activity (biological process, GO:0051000)
- ESR1: involved in, ISS

positive regulation of odontogenesis (biological process, GO:0042482)
- CD34: involved in, ISS

positive regulation of ossification (biological process, GO:0045778)
- BMP2: involved in, ISS

positive regulation of osteoblast differentiation (biological process, GO:0045669)
- RUNX2: involved in, ISS
- LTF: involved in, ISS

positive regulation of osteoblast proliferation (biological process, GO:0033690)
- LTF: involved in, ISS

positive regulation of ovulation (biological process, GO:0060279)
- INHBA: involved in, ISS

positive regulation of p38MAPK cascade (biological process, GO:1900745)
- LEP: involved in, ISS

positive regulation of peroxisome proliferator activated receptor signaling pathway (biological process, GO:0035360)
- PTGIS: involved in, ISS

positive regulation of phagocytosis (biological process, GO:0050766)
- APOA2: involved in, ISS

positive regulation of phosphatase activity (biological process, GO:0010922)
- BMP2: involved in, ISS

positive regulation of phosphatidylinositol 3-kinase/protein kinase B signal transduction (biological process, GO:0051897)
- F2R: involved in, ISS
- NKX3-1: involved in, ISS
- TYRO3: involved in, ISS
- TGFB2: involved in, ISS
- FSHR: involved in, ISS
- LEP: involved in, ISS

positive regulation of plasminogen activation (biological process, GO:0010756)
- HPN: involved in, ISS
- CLEC3B: involved in, ISS

positive regulation of platelet-derived growth factor receptor signaling pathway (biological process, GO:0010641)
- F3: involved in, ISS

positive regulation of podocyte apoptotic process (biological process, GO:1904635)
- PLA2G1B: involved in, ISS

positive regulation of positive chemotaxis (biological process, GO:0050927)
- VEGFA: involved in, ISS

positive regulation of proteasomal ubiquitin-dependent protein catabolic process (biological process, GO:0032436)
- CLU: involved in, ISS

positive regulation of protein acetylation (biological process, GO:1901985)
- BMAL1: involved in, ISS

positive regulation of protein import into nucleus (biological process, GO:0042307)
- TGFB1: involved in, ISS
- E0A923: involved in, ISS

positive regulation of protein metabolic process (biological process, GO:0051247)
- TGFB1: involved in, ISS
- E0A923: involved in, ISS

positive regulation of protein phosphorylation (biological process, GO:0001934)
- BMP2: involved in, ISS
- VEGFA: involved in, ISS
- MT3: involved in, ISS

positive regulation of protein secretion (biological process, GO:0050714)
- TGFB1: involved in, ISS
- TGFB2: involved in, ISS

positive regulation of protein-containing complex assembly (biological process, GO:0031334)
- TGFB1: involved in, ISS
- E0A923: involved in, ISS

positive regulation of proteolysis (biological process, GO:0045862)
- CAPN3: involved in, ISS

positive regulation of receptor internalization (biological process, GO:0002092)
- VEGFA: involved in, ISS
- MAGI2: involved in, ISS
- AHI1: involved in, ISS

positive regulation of receptor signaling pathway via JAK-STAT (biological process, GO:0046427)
- F2R: involved in, ISS
- LEP: involved in, ISS

positive regulation of receptor signaling pathway via STAT (biological process, GO:1904894)
- IL6: involved in, ISS

positive regulation of receptor-mediated endocytosis (biological process, GO:0048260)
- CLU: involved in, ISS

positive regulation of release of cytochrome c from mitochondria (biological process, GO:0090200)
- F6R6C2: involved in, ISS

positive regulation of release of sequestered calcium ion into cytosol (biological process, GO:0051281)
- F2R: involved in, ISS

positive regulation of renal water transport (biological process, GO:2001153)
- INPP5K: involved in, ISS

positive regulation of satellite cell activation involved in skeletal muscle regeneration (biological process, GO:0014718)
- CAPN3: involved in, ISS
